# dorsal entopeduncular nucleus of ventral telencephalon

Organism: Danio rerio
Source: Alliance of Genome Resources curated wild-type expression
Aspect: zebrafish anatomy

Peripheral nucleus of the ventral telencephalon which is a band of tightly packed cells starting at the level of the anterior commissure and disappearing more rostrally. May be homologous to the intermediate nucleus of the area ventralis of other species. From Neuroanatomy of the Zebrafish Brain.

Genes expressed here (21):
- anos1a (anosmin 1a): (Adult, RNA in situ) PMID:22472058
- anos1b (anosmin 1b): (Adult, RNA in situ) PMID:22472058
- calb2b (calbindin 2b): (Adult, immunohistochemistry) PMID:16320255
- creb1a (cAMP responsive element binding protein 1a): (Adult, immunohistochemistry) PMID:17531969
- crhb (corticotropin releasing hormone b): (Adult, RNA in situ) PMID:17436299
- gad1b (glutamate decarboxylase 1b): (Adult, RNA in situ) PMID:19673006
- grm8a (glutamate metabotropic receptor 8a): (Adult, RNA in situ) PMID:35769333
- grm8b (glutamate metabotropic receptor 8b): (Adult, RNA in situ) PMID:35769333
- kiss1ra (KISS1 receptor a): (Adult, immunohistochemistry) PMID:31471710
- kiss1rb (KISS1 receptor b): (Adult, RNA in situ) PMID:21325050
- kiss2 (kisspeptin 2): (Adult, immunohistochemistry) PMID:21325050
- mchr1b (melanin-concentrating hormone receptor 1b): (Adult, RNA in situ) PMID:19827161
- npy (neuropeptide Y): (Adult, RNA in situ) PMID:10936170
- opn5 (opsin 5): (Adult, RNA in situ) PMID:27167972
- pcdh17 (protocadherin 17): (Adult, RNA in situ) PMID:25612302
- pcdh19 (protocadherin 19): (Adult, RNA in situ) PMID:25612302
- pcp4a (Purkinje cell protein 4a): (Larval:Days 14-20, RNA in situ) PMID:16506201
- prok2 (prokineticin 2): (Adult, RNA in situ) PMID:20102264
- septin3 (septin 3): (Adult, RNA in situ) PMID:28261064
- septin5a (septin 5a): (Adult, RNA in situ) PMID:28261064
- septin5b (septin 5b): (Adult, RNA in situ) PMID:28261064

Identifier: ZFA:0000340
Synonyms: ENd; endopeduncular nucleus, dorsal part; entopeduncular nucleus, dorsal part; nucleus entopeduncularis, pars dorsalis
Parent terms: is a peripheral nucleus of ventral telencephalon
